Organism: Homo sapiens
Source: Enrichr library InterPro Domains 2019
Set type: genes whose proteins contain a domain or belong to a family
Resource: https://www.ebi.ac.uk/interpro/

Genes (9):
TYW1B, ELP3, MOCS1, TYW1, CDK5RAP1, CDKAL1, RSAD1, LIAS, RSAD2

Set: Radical SAM
